Organism: Homo sapiens
Source: Harmonizome dataset HuBMAP ASCT+B Augmented with RNA-seq Coexpression
Set type: cell type
Association: gene-cell type associations from curated genetic association studies
Measurement: association by various assays and literature curation

Genes (7):
MS4A1, IL4R, TCL1A, FCER2, CD19, YBX3, KRT20

Set: Spleen_CT1_Naive B Cell
